Organism: Homo sapiens
Source: Enrichr library Rare Diseases GeneRIF Gene Lists
Set type: genes associated with a disease
Resource: https://www.ncbi.nlm.nih.gov/gene/about-generif

Genes (118):
ABCB1, AKT1, ALDH2, BIRC5, BMI1, CASC9, CCND1, CD274, CD44, CDC42, CDH1, CDK4, CDKN2A, CDX2, CTAG1B, CTNNB1, CXCL12, CXCR4, CYP1A1, ECRG4, EGFR, ERBB2, ERBB3, ERCC1, EZH2,
EZR, FEN1, FGFR1, FGFR2, FOXF1, FOXO1, FOXP1, GAEC1, GLI1, GSTM1, HIF1A, HMGA2, HOTAIR, IGF1R, IGF2, IGFBP3, IL18, IL6, IMP3, JUN, KLF4, LOXL2, MAGEA4, MAGED1, MALAT1,
MAML1, MDM2, MEIS1, MET, MGMT, MIR1-1, MIR124-1, MIR143, MIR144, MIR145, MIR146A, MIR150, MIR196A1, MIR200B, MIR203A, MIR205, MIR21, MIR214, MIR34A, MIR375, MIR483, MIR92B, MMP13, MMP2, MMP9,
MSI1, MTA1, MTDH, MTHFR, MTOR, MUC1, MYC, NFKB1, NGFR, NOTCH1, PDCD1, PIK3CA, PKM, PLCE1, PROM1, PTEN, PTGS2, PTK7, RASSF1, ROCK2, SALL4, SATB1, SIRT1, SLC52A3, SMAD7,
SMARCA2, SOX2, SPINK7, SPRY4-IT1, STAT3, STMN1, TERT, TGFB1, TLR4, TNFAIP3, TP53, TP63, TWIST1, VDR, VEGFA, VTCN1, ZEB1, ZNF750

Gene set: Esophageal cancer
